# phosphopentomutase activity

Organism: Candida albicans SC5314
Source: Gene Ontology annotations
Aspect: molecular function
Evidence codes: IBA biological aspect of ancestor

Catalysis of the reaction: D-ribose 1-phosphate = D-ribose 5-phosphate. Also converts 2-deoxy-alpha-D-ribose 1-phosphate into 2-deoxy-D-ribose 5-phosphate.

Genes annotated directly (1):
- CAALFM_C307490WA (phosphoribomutase): enables, IBA

Identifier: GO:0008973
Parent terms: is a intramolecular phosphotransferase activity
